OTOP2 (Homo sapiens): relations recorded in curated interaction databases

OTOP2 interacts with AGO2 (IntAct) [PMID 17932509]; CD79A (IntAct/BioGRID) [PMID 32296183]; FATE1 (IntAct/BioGRID) [PMID 32296183]; GJA8 (IntAct/BioGRID) [PMID 32296183]; MANBAL (IntAct/BioGRID) [PMID 32296183]; TMEM237 (IntAct/BioGRID) [PMID 32296183].